protein K6-linked deubiquitination
Homo sapiens, Gene Ontology annotations

A protein deubiquitination process in which a K6-linked ubiquitin chain, i.e. a polymer of ubiquitin formed by linkages between lysine residues at position 6 of the ubiquitin monomers, is removed from a protein.

Identifier: GO:0044313
Parent terms: is a protein deubiquitination
Aspect: biological process
Evidence codes: IDA direct assay

Genes annotated directly (3):
- USP13 (ubiquitin specific peptidase 13): acts upstream of or within, IDA PMID:26280536
- OTUD3 (OTU deubiquitinase 3): acts upstream of or within, IDA PMID:26280536 | involved in, IDA PMID:23827681
- USP30 (ubiquitin specific peptidase 30): involved in, IDA PMID:25621951
